Compound: KN-93
Species: Homo sapiens
Database: Probes & Drugs

Targets (5):
- CAMK2A (calcium/calmodulin dependent protein kinase II alpha): inhibitor; biochemical pActivity 5.8
- CAMK2B (calcium/calmodulin dependent protein kinase II beta): biochemical pActivity 5.08
- CAMK2D (calcium/calmodulin dependent protein kinase II delta): biochemical pActivity 5.08
- CAMK2G (calcium/calmodulin dependent protein kinase II gamma): biochemical pActivity 5.08
- MYLK (myosin light chain kinase): biochemical pActivity 5.01
